Organism: Mus musculus
Source: CellMarker 2.0
Tissue: Aorta
Condition: normal

Marker genes (5):
- Pdgfrb (platelet derived growth factor receptor, beta polypeptide): experiment (PMID 34692110)
- Sult1d1 (sulfotransferase family 1D, member 1): experiment (PMID 34548614)
- Cspg4 (chondroitin sulfate proteoglycan 4): experiment (PMID 34692110)
- Chad (chondroadherin): experiment (PMID 34548614)
- Wif1 (Wnt inhibitory factor 1): experiment (PMID 34548614)

Cell type: Pericyte, Aorta
Cell Ontology: CL:0000669
Papers: Single-cell transcriptome analysis reveals cellular heterogeneity in the ascending aortas of normal and high-fat diet-fed mice. Experimental & molecular medicine 2021 (PMID 34548614) | Aortic heterogeneity across segments and under high fat/salt/glucose conditions at the single-cell level. National science review 2020 (PMID 34692110)
